# regulation of oxidative phosphorylation

Organism: Drosophila melanogaster
Source: Gene Ontology annotations
Aspect: biological process
Evidence codes: IMP mutant phenotype

Any process that modulates the frequency, rate or extent of the chemical reactions and pathways resulting in the phosphorylation of ADP to ATP that accompanies the oxidation of a metabolite through the operation of the respiratory chain. Oxidation of compounds establishes a proton gradient across the membrane, providing the energy for ATP synthesis.

Genes annotated directly (1):
- Tspo (Translocator protein): involved in, IMP PMID:24977274

Further genes annotated to more specific terms (8):
srl osi Sirt2 fh atos MAPk-Ak2 Ets97D pths

Identifier: GO:0002082
Synonyms: OXPHOS
Parent terms: is a regulation of aerobic respiration
Regulates: regulates oxidative phosphorylation
Child terms with annotated genes: negative regulation of oxidative phosphorylation (2); positive regulation of oxidative phosphorylation (6)
